regulation of lymphocyte apoptotic process
Mus musculus, Gene Ontology annotations

Any process that modulates the occurrence or rate of lymphocyte death by apoptotic process.

Identifier: GO:0070228
Parent terms: is a regulation of leukocyte apoptotic process
Regulates: regulates lymphocyte apoptotic process
Child terms with annotated genes: regulation of B cell apoptotic process (31); negative regulation of lymphocyte apoptotic process (52); positive regulation of lymphocyte apoptotic process (21); regulation of T cell apoptotic process (46); regulation of natural killer cell apoptotic process (1)
Aspect: biological process
Evidence codes: IEA electronic annotation; ISO sequence orthology; ISS sequence or structural similarity

Genes annotated directly (1):
- Cd3g (CD3 antigen, gamma polypeptide): involved in, ISS; IEA; ISO

Further genes annotated to more specific terms (79):
Ada Adam8 Arg2 Aurkb Bax Bbc3 Bcl10 Bcl2a1a Birc7 Blm Bmp4 Casp8 Ccl5 Cd24a Cd27 Cd274 Cd44 Cd47 Cd74 Dock8 Efna1 Fadd Fcmr Fnip1 Foxp1
Gimap8 Gpam Hif1a Hsh2d Ido1 Il10 Il2 Il7r Irs2 Jak3 Lgals3 Lyn Mif Mir106a Mir106b Mir18b Mir19b-1 Mir19b-2 Mir20b Mir363 Mir92-1 Mir92-2 Mir93 Myc Nfkbid
Noc2l Ormdl3 P2rx7 Pdcd7 Perp Pip Pnp Prelid1 Prkcq Prkd2 Ptcra Pten Rag1 Ripk3 Rorc Serpinb9 Siglec1 Slc39a10 Slc46a2 St3gal1 Sval2 Tgfb2 Tnfrsf4 Tnfsf4 Trp53
Tsc22d3 Vhl Wnt5a Zc3h8
